Salmonella enterica subsp. enterica serovar Gallinarum str. 287/91: curated Gene Ontology annotations
Source: UniProt-GOA
Evidence codes: IDA direct assay; ISS sequence or structural similarity

glycerol kinase activity (molecular function, GO:0004370)
- glpK (Glycerol kinase): enables, ISS

magnesium ion binding (molecular function, GO:0000287)
- cof (HMP-PP phosphatase): enables, ISS
- rspA (D-galactonate dehydratase family member RspA): enables, IDA PMID:24697546

mannonate dehydratase activity (molecular function, GO:0008927)
- rspA: enables, IDA PMID:24697546

phosphatase activity (molecular function, GO:0016791)
- cof: enables, ISS

protein homodimerization activity (molecular function, GO:0042803)
- hemF (Oxygen-dependent coproporphyrinogen-III oxidase): enables, ISS

ribonucleoside triphosphate phosphatase activity (molecular function, GO:0017111)
- yjjX (Inosine/xanthosine triphosphatase): enables, ISS

carbohydrate catabolic process (biological process, GO:0016052)
- rspA: involved in, IDA PMID:24697546

glycerol metabolic process (biological process, GO:0006071)
- glpK: involved in, ISS
